# global genome nucleotide-excision repair

Organism: Candida dubliniensis CD36
Source: Gene Ontology annotations
Aspect: biological process
Evidence codes: IEA electronic annotation

The nucleotide-excision repair process in which DNA lesions are removed from nontranscribed strands and from transcriptionally silent regions over the entire genome.

Genes annotated directly (1):
- CD36_35075 (uncharacterized protein): acts upstream of or within, IEA

Identifier: GO:0070911
Synonyms: GG-NER; GGR; global genome NER; global genomic nucleotide-excision repair; global genomic repair
Parent terms: is a nucleotide-excision repair
